Organism: Homo sapiens
Source: Probes & Drugs

Targets (10):
- MTHFD1 (methylenetetrahydrofolate dehydrogenase, cyclohydrolase and formyltetrahydrofolate synthetase 1): inhibitor; biochemical pActivity 5.7
- DYRK1A (dual specificity tyrosine phosphorylation regulated kinase 1A): inhibitor; biochemical pActivity 6.9
- RIPK2 (receptor interacting serine/threonine kinase 2): inhibitor; biochemical pActivity 6.18
- CSNK2A3 (casein kinase 2 alpha 3): inhibitor; biochemical pActivity 6.58
- CLK1 (CDC like kinase 1): inhibitor; biochemical pActivity 6.31
- CSNK2A1 (casein kinase 2 alpha 1): inhibitor; biochemical pActivity 6.58
- AAK1 (AP2 associated kinase 1): inhibitor; biochemical pActivity 6.15
- CSNK2A2 (casein kinase 2 alpha 2): inhibitor; biochemical pActivity 6.64
- CLK4 (CDC like kinase 4): inhibitor; biochemical pActivity 6.42
- STK16 (serine/threonine kinase 16): inhibitor; biochemical pActivity 5.67

Compound: RO4508346-000
